Organism: Homo sapiens
Source: Probes & Drugs

Targets (5):
- CA9 (carbonic anhydrase 9): biochemical pActivity 7.93
- CA14 (carbonic anhydrase 14): biochemical pActivity 6.85
- CA1 (carbonic anhydrase 1): biochemical pActivity 4.93
- CA2 (carbonic anhydrase 2): biochemical pActivity 7.04
- CA12 (carbonic anhydrase 12): biochemical pActivity 7.81

Compound: PD181848
